H376
Homo sapiens, Enrichr library DepMap CRISPR GeneDependency CellLines 2023

Set type: genes whose CRISPR knockout reduces the fitness of a cancer cell line
Resource: https://depmap.org/

Genes (332):
ATP6V0E1 CRYGD DOLK NDUFA13 MRPL47 C18ORF21 MRPL22 UFM1 TXNRD1 PFDN4 FANCD2 UBE2S SCYL1 XRCC2 CCDC137 ADAT2 LSM12 ADAM11 ALDOC ILK PARS2 POLR1G NFATC2IP TAF1D WDR26
PRORP CAND1 AGAP9 ZNF285 TMEM165 JUN OR4C46 LGALS9B LENG8 FAM120A JMJD6 DPY19L2 RMI2 MRPS6 YTHDF2 TWNK UBE2V1 HEXIM1 VPS53 WARS2 NDUFA3 ZNHIT1 MAEA IST1 MRPS2
COXFA4 TBC1D10C ATAD5 RRAGC STX4 SSR2 CCDC51 RBM10 USP18 NSMCE4A RPRD1B CACNB3 ORC3 KRAS INTS15 FLII TSPYL5 CWC25 VPS39 TPRKB TLCD1 HAPLN2 NACA2 NME2 IFITM2
BLM PDCD5 UBA5 ARHGEF7 CHD8 ALG10B MRPL24 DCTN1 SFTA2 DUXA TUFM MIOS UFL1 EAF1 SSBP1 CDC25A PTK2 STT3A STARD7 SHLD2 ARID2 TEN1 GADD45GIP1 RARS2 TLN1
VPS52 MRPS28 NDUFA6 NDUFAF3 ARF6 DICER1 CTC1 CD151 EIF5B IKBKG STN1 MYO1H RNF40 GPR137 UTP14A TACC3 EIF3K TMEM167A RPP25L H1-7 LARS2 RTTN MRGPRX3 SNRNP48 CD2BP2
PIK3CA TSEN34 GPATCH1 MRPL15 NDUFB5 PPY LCE1B SLC25A26 UBA6 SPATA31A7 PRUNE1 DDA1 PNISR KRABD5 TRAF2 PPHLN1 ICE2 SLC16A5 KDM8 MYBL2 PIGU KIF18B GLMN ESRRA DDX1
MRPL54 MRPS9 ZWILCH MRPL12 MRPL16 FARS2 PARN BRD7 MIMS1 MRPL28 AQP7 CNN2 NSUN4 IDH3A WAC PKN2 CHMP1A HSF1 TRMT61A SHOC2 RRAGA MPRIP VPS45 PCNP RANBP1
MRE11 DCP2 ITGB1 STXBP3 ASH2L SLC25A38 SEC62 BRI3 PTBP1 PRCC TRIP13 MBTD1 RNF31 VTI1B WASF2 RELA LAMTOR4 PCM1 EFR3A IGLON5 CNOT9 UFC1 PCNX3 KCTD10 GOLGA8R
INS MYO9B PDZK1 GJA3 NCKAP1 TRMT10C GATB GOLGA8N UBE2H MRPL18 AMY2A POTEH HSBP1 LST1 EXTL3 MRPL17 TUBB4B RAB7A MRPL11 GGCX UQCRB CDK6 CASC3 LGALS9 MBTPS2
C1D INTS14 UBB CIT COG4 KRTAP10-1 NSMCE2 EARS2 POTEF ODR4 PDCL3 CHUK ATXN10 AK2 FOSL1 DDX19A EIF3L ZNF322 MRPL14 HSD17B10 NDUFV1 MRPL50 MRPS25 BBLN POLG
TFAP4 STRIP1 ZNF468 MRPL20 UCHL5 PRAMEF18 DCAF15 CMIP OST4 ZNF91 ASCC3 DNLZ WDR73 PTCD1 PXN H3C11 FRG2C MED7 VEZT BIRC2 GPI KATNB1 FIS1 ARPC2 KIF14
CTDNEP1 SDHAF2 NSMCE1 KRTAP5-3 MRPS27 ABHD17A ZNF638 MRPS35 GLRX5 HNRNPA1 OLA1 MRPL23 WAPL IGF1R PRSS50 RAB6A AARS2 LRRC37A2 MRPS18B ZBTB12 HARS2 POM121 KRTAP5-1 RAPGEFL1 MRPL51
VPS16 MRPL46 PNKP NDUFS2 EHMT2 BARD1 NARS2 ARF1 VPS29 LEMD2 NUP58 AURKAIP1 ANKRD49 DET1 EDC4 ADAT3 NDE1 MARCHF5 GFM1 GET1 QRSL1 H3-3B GGTLC1 TNNT2 NDUFA9
AIFM1 METTL1 LRRC37B POLG2 SPICE1 TRIR H2BC3
